ANKRD20A5P (Homo sapiens): relations recorded in curated interaction databases

ANKRD20A5P interacts with DDX39A (BioGRID) [PMID 32393512]; LMNA (BioGRID) [PMID 24623722].